Disease: spinal muscular atrophy with lower extremity predominant 2A
Species: Caenorhabditis elegans
Database: Alliance of Genome Resources disease annotations
Description: A spinal muscular atrophy with lower extremity predominance that is characterized by early childhood onset of muscle weakness and atrophy predominantly affecting the proximal and distal muscles of the lower extremity, although some patients may show upper extremity involvement and that has material basis in heterozygous mutation in the BICD2 gene on chromosome 9q22.
Identifier: DOID:0070349
Synonyms: GOWER'S MUSCULAR DYSTROPHY; SMALED2A; spinal muscular atrophy, lower extremity-predominant, 2A, AD; spinal muscular atrophy, lower extremity-predominant, 2A, autosomal dominant; spinal muscular atrophy, lower extremity-predominant, 2A, childhood onset, autosomal dominant; spinal muscular atrophy with lower extremity predominance 2A
Parent terms: is a spinal muscular atrophy with lower extremity predominant
Evidence codes: IEA electronic annotation

Associated genes (1):
- bicd-1 (Protein bicaudal D homolog): implicated via orthology, IEA based on BICD2 (Hsa), BicD (Dme)
